Phenotype: increased meiotic recombination at silent mating-type cassette
Species: Schizosaccharomyces pombe
Database: PomBase single-locus phenotype annotations
Description: A cellular process phenotype in which the occurrence of reciprocal meiotic recombination is increased at the silent mating-type cassettes.
Identifier: FYPO:0003791
Synonyms: increased meiotic recombination at mating-type region heterochromatin
Parent terms: is a increased meiotic recombination; is a abnormal meiotic recombination at silent mating-type cassette

Genes whose perturbation gives this phenotype (2):
- clr1 (SHREC complex intermodule linker subunit Clr1): clr1-3 (unknown, Not assayed or wild type, Other) PMID:1644273; clr1-1 (unknown, Not assayed or wild type, Other) PMID:1644273; clr1-2 (unknown, Not assayed or wild type, Other) PMID:1644273; 3 more
- swi6 (heterochromatin (HP1) family chromodomain protein Swi6): swi6-115 (amino_acid_mutation, Not assayed or wild type, cell growth assay) PMID:1620099
